Relations of Homo sapiens NAA16 in curated interaction databases, through Pathway Commons

NAA16 interacts with ALPK2 (BioGRID) [PMID 33961781]; ALYREF (BioGRID) [PMID 26344197]; BMI1 (IntAct) [PMID 34316702]; BTRC (BioGRID) [PMID 36199071]; CDCA5 (BioGRID) [PMID 22939629]; CEBPA (BioGRID) [PMID 18239623]; DDX39A (BioGRID) [PMID 32393512]; FGFR1 (IntAct/BioGRID) [PMID 35384245]; GFAP (IntAct) [PMID 32814053]; H2BC21 (IntAct/BioGRID) [PMID 30021884]; HNRNPU (IntAct/BioGRID) [PMID 30021884]; HYPK (IntAct/BioGRID) [PMID 22939629, 24981860, 26344197, 33961781]; MRPS11 (IntAct/BioGRID) [PMID 28514442]; NAA10 (BioGRID/HPRD) [PMID 19480662, 22939629, 24981860, 26344197, 33961781, 35831314]; NAA11 (BioGRID/HPRD) [PMID 19480662, 33961781]; NAA15 (IntAct/BioGRID) [PMID 24981860, 28514442, 33961781, 35831314]; NAA50 (BioGRID) [PMID 33961781]; NRP1 (BioGRID) [PMID 34709727]; NTRK1 (BioGRID) [PMID 25921289]; NUDT14 (BioGRID) [PMID 35831314]; PLCB3 (BioGRID) [PMID 22939629]; PLEKHA4 (BioGRID) [PMID 31091453]; PRKN (BioGRID) [PMID 35256949]; PSMD12 (BioGRID) [PMID 26344197]; PSMD3 (BioGRID) [PMID 26344197].
NAA16 interacts with RIOX2 (BioGRID) [PMID 22939629]; RIPK4 (IntAct/BioGRID) [PMID 26972000]; RPL26 (HPRD) [PMID 19480662]; SH2D2A (IntAct/BioGRID) [PMID 25814554]; SLPI (BioGRID) [PMID 35831314]; SMURF1 (BIND/HPRD) [PMID 15761153]; TCEA1 (BioGRID) [PMID 22939629]; TRIM67 (BioGRID) [PMID 36215168]; TSGA10IP (IntAct/BioGRID) [PMID 26186194, 28514442, 33961781].
NAA16 is in a complex with NAA10 (IntAct) [PMID 14681455, 19480662, 30054468]; NAA11 (IntAct) [PMID 14681455, 16638120, 19480662, 30054468].